# LITHIUM

Organism: Homo sapiens
Source: DSigDB
Evidence: text mining of abstracts

Genes named with it (91):
- AATF (apoptosis antagonizing transcription factor): PMID 23807849, 23906581, 21495961, 24200543, 21996646
- ACE (angiotensin I converting enzyme): PMID 24286294, 21961481, 21466419, 20653678, 22078863, 23343697
- ACHE (acetylcholinesterase (Yt blood group)): PMID 23214262, 22944069, 19895864, 21609761, 23245536, 22306524
- AGT (angiotensinogen): PMID 21628355, 21393358, 21307128, 23463656, 23463656, 21845000
- ALB (albumin): PMID 23111741, 23111741, 24966481, 20923621, 22628327, 18818101
- APP (amyloid beta precursor protein): PMID 22746245, 24365184, 22347510, 20824130, 24636797, 21295028
- AQP2 (aquaporin 2): PMID 22691876, 21975874, 23884148, 20032119, 20032119, 23364801
- ATP8A2 (ATPase phospholipid transporting 8A2): PMID 21609761, 21392268, 23541580, 20443057, 21331195
- AURKB (aurora kinase B): PMID 20206679, 20398063, 24167688, 21399604, 23561158
- AVPR1A (arginine vasopressin receptor 1A): PMID 23739592, 23364801, 24671837, 21071981, 22262306, 22262306
- BCL2 (BCL2 apoptosis regulator): PMID 24174697, 20871648, 25100168, 21167476, 22564541, 20863277
- BDNF-AS (BDNF antisense RNA): PMID 20392298, 24922477, 21362460, 22353757, 24018547, 20714172
- CA3 (carbonic anhydrase 3): PMID 20638460, 21669257, 21220416, 22883408, 23929461, 20015293
- CAD (carbamoyl-phosphate synthetase 2, aspartate transcarbamylase, and dihydroorotase): PMID 20461424, 23342329, 23135425, 24396850, 20736043, 22922223
- CASP3 (caspase 3): PMID 20049527, 23533250, 22800605, 20799912, 21573100, 23161404
- CFB (complement factor B): PMID 23674075, 24344051, 24424632, 24619545, 24041242, 23824271
- CLOCK (clock circadian regulator): PMID 21123577, 23399917, 20686197, 24679394, 24389266, 21732538
- CSF3 (colony stimulating factor 3): PMID 22123660, 22123660, 21416507, 23525060, 20305597, 23557674
- CXCR1 (C-X-C motif chemokine receptor 1): PMID 21332234, 23929506, 24281670, 23752707, 21615137, 22854597
- CYLD (CYLD lysine 63 deubiquitinase): PMID 24367738, 20614895, 22589171, 22461147, 24598310, 24961606
- CYP2C8 (cytochrome P450 family 2 subfamily C member 8): PMID 22588640, 24050155, 22938167, 21796718, 20869622
- CYREN (cell cycle regulator of NHEJ): PMID 22665878, 22368240, 22325693, 20160210, 23151490, 20127489
- DDR2 (discoidin domain receptor tyrosine kinase 2): PMID 20699193, 21118742, 23430298, 20633754, 20977870, 23529869
- DNER (delta/notch like EGF repeat containing): PMID 22962279, 20000321, 21472190, 21848346, 22849162, 23881726
- DSC2 (desmocollin 2): PMID 20684631, 21264997, 22642301, 21880355, 21397553, 20179845
- ECT (centralopathic epilepsy): PMID 21144591, 20483164, 22110913, 20047460, 24997813, 20645670
- EREG (epiregulin): PMID 20871649, 21812040, 24770561, 20871648, 23138502
- GPX1 (glutathione peroxidase 1): PMID 20821974, 24667005, 24332923, 21948186, 22200861, 24959861
- GRIA1 (glutamate ionotropic receptor AMPA type subunit 1): PMID 21123577, 20699120, 24932798, 24932798, 22412961, 20534517
- GSK3B (glycogen synthase kinase 3 beta): PMID 24571279, 23919927, 24096210, 24590663, 22500970, 22500970
- HBB (hemoglobin subunit beta): PMID 20569924, 22440459, 21718200, 24707175, 22420244
- HPD (4-hydroxyphenylpyruvate dioxygenase): PMID 24335169, 21307128, 24577425, 24564656, 23561158
- HTR4 (5-hydroxytryptamine receptor 4): PMID 21088957, 22001792, 24636797, 24200542, 24200542, 20368287
- HTT (huntingtin): PMID 24165128, 23277128, 23277128, 23439971, 22796360, 24050155
- IDE (insulin degrading enzyme): PMID 24967390, 22158133, 22234988, 22110426, 21629738, 23185275
- IFNAR1 (interferon alpha and beta receptor subunit 1): PMID 23582902, 23737927, 22259170, 24013758, 23609837, 24342488
- IGFBP1 (insulin like growth factor binding protein 1): PMID 23619527, 21862090, 20472259, 22964364, 22964364
- IL10 (interleukin 10): PMID 22948566, 20537397, 22576985, 21334395, 23988651, 24098559
- IL2 (interleukin 2): PMID 22948566, 20537397, 22576985, 23978396, 24757498
- IL27 (interleukin 27): PMID 23285134, 23978396, 23978396, 24757498, 24757498
- IL6 (interleukin 6): PMID 22948566, 24590544, 24492105, 22576985, 23542012, 23988651
- IMPA1 (inositol monophosphatase 1): PMID 21492946, 20297738, 23299882, 20153384, 22384802, 24167688
- INS (insulin): PMID 22513259, 24269535, 24269535, 19889003, 21228110, 22967502
- IRF6 (interferon regulatory factor 6): PMID 21994254, 21757005, 20040630, 23988651, 24992627
- ISYNA1 (inositol-3-phosphate synthase 1): PMID 20141812, 20859565, 21382432, 25006377, 22545256, 22891416
- KRIT1 (KRIT1 ankyrin repeat containing): PMID 23342329, 23135425, 20736043, 22891416, 23930452, 24010079
- LIF (LIF interleukin 6 family cytokine): PMID 20300527, 20300527, 24141459, 20600866, 20497624, 23941202
- LIPN (lipase family member N): PMID 24503944, 24282098, 24282090, 24700792, 24487415
- LRRC15 (leucine rich repeat containing 15): PMID 24962690, 24700792, 24177754, 23525240, 24444831
- MAOB (monoamine oxidase B): PMID 19878134, 21506078, 20480084, 19895864, 20712020, 24549861
- MAS1 (MAS1 proto-oncogene, G protein-coupled receptor): PMID 22033467, 22154742, 23732926, 24356075, 24316682, 24413557
- MMP9 (matrix metallopeptidase 9): PMID 21437990, 21437990, 21895523, 20507826, 20507826, 21836090
- MPO (myeloperoxidase): PMID 24590544, 21401719, 23865082, 22768651, 23391071, 24098559
- MTR (5-methyltetrahydrofolate-homocysteine methyltransferase): PMID 22001792, 19836308, 23285134, 20414110, 21834785
- NONO (non-POU domain containing octamer binding): PMID 20851122, 21975874, 22268595, 22874424, 21071981, 21061548
- NOS3 (nitric oxide synthase 3): PMID 21994254, 24708995, 24771369, 20304610, 20304610
- NR3C1 (nuclear receptor subfamily 3 group C member 1): PMID 21418733, 21418733, 20888882, 24211784, 21876507
- PCNA (proliferating cell nuclear antigen): PMID 22778513, 20472150, 23426897, 24408872, 22088436, 23324999
- PER2 (period circadian regulator 2): PMID 22158133, 20122373, 22428012, 23816566, 23816566, 24150227
- PER3 (period circadian regulator 3): PMID 24636202, 24679394, 24389266, 24150227, 20837565
- PLXNA3 (plexin A3): PMID 21272087, 20515402, 24922470, 24813695, 22856682, 20665482
- PMP2 (peripheral myelin protein 2): PMID 20102232, 22410967, 20544238, 21226521, 22707081, 20426444
- POMC (proopiomelanocortin): PMID 20802538, 21212521, 22132117, 21418733, 22293695, 22293695
- PR@: PMID 22441486, 20714172, 22998280, 22499471, 22848886, 20199581
- PRCP (prolylcarboxypeptidase): PMID 21088957, 23739592, 23214164, 24352504, 23730917, 22522861
- PRDX2 (peroxiredoxin 2): PMID 21322662, 22446320, 20933582, 20445048, 21676127, 22215612
- PRL (prolactin): PMID 22191800, 22213771, 20455018, 23793101, 23225122, 21323396
- PTEN (phosphatase and tensin homolog): PMID 21877685, 20618707, 24443941, 20821793, 21133175, 24845246
- PTH (parathyroid hormone): PMID 23352236, 24311305, 20114136, 21879426, 25016778, 19884262
- PTK2B (protein tyrosine kinase 2 beta): PMID 21397003, 23533250, 24950409, 21389981, 23188793, 24762439
- REG3A (regenerating family member 3 alpha): PMID 20297738, 22446320, 21175620, 20153384, 22384802, 23268704
- RHO (rhodopsin): PMID 22778513, 25100168, 24810222, 24751879, 20443647
- SLC25A16 (solute carrier family 25 member 16): PMID 19958155, 21222625, 23092861, 20567601, 21168876, 23134834
- SLC25A20 (solute carrier family 25 member 20): PMID 25018711, 23331381, 20807790, 22266347, 22750162, 20205793
- SLC6A3 (solute carrier family 6 member 3): PMID 21397618, 21075125, 23443759, 23038008, 24211652, 24211652
- SLC7A1 (solute carrier family 7 member 1): PMID 20627318, 24332923, 20347916, 21373826, 21948186, 22200861
- SOD1 (superoxide dismutase 1): PMID 24829911, 21939211, 22230045, 20638444, 21936930, 20455018
- TACR2 (tachykinin receptor 2): PMID 24442095, 21220416, 23026201, 20613717, 21890592, 21890592
- TARDBP (TAR DNA binding protein): PMID 21725240, 20406180, 22230045, 20472259, 20472259
- TBX1 (T-box transcription factor 1): PMID 22868378, 22209845, 22342222, 22589041, 23758592, 20372722
- TCF7L2 (transcription factor 7 like 2): PMID 20654575, 20654575, 22967502, 22967502, 22615875, 20492721
- TG (thyroglobulin): PMID 20429083, 22953991, 20350919, 20718682, 23206122
- TGM1 (transglutaminase 1): PMID 24407480, 22524049, 23545568, 25070935, 24449151, 24959838
- TLK2 (tousled like kinase 2): PMID 23856237, 21435461, 22710914, 22964364, 23054864
- TNF (tumor necrosis factor): PMID 22749155, 23291902, 23904208, 23518804, 20849357, 24757498
- TP53 (tumor protein p53): PMID 21540641, 22523285, 19947924, 22576985, 23161404, 22884810
- TRAPPC9 (trafficking protein particle complex subunit 9): PMID 20724370, 21626864, 23214161, 23561158, 23351198
- TSPAN1 (tetraspanin 1): PMID 24723057, 22132725, 21574997, 23768751, 20060080
- UTS2R (urotensin 2 receptor): PMID 20492721, 23737200, 23737200, 23007461, 23007461
- VEGFA (vascular endothelial growth factor A): PMID 21721043, 19949822, 23291902, 20056745, 21886605
- WNT3A (Wnt family member 3A): PMID 22923789, 21319221, 21494638, 22615875, 23026201, 20693288
